# acute intermittent porphyria

Organism: Homo sapiens
Source: Harmonizome dataset DISEASES Text-mining Gene-Disease Association Evidence Scores
Set type: disease
Association: gene-disease associations from automated text-mining of biomedical literature
Measurement: association by text-mining

Genes (39):
HMBS, UROS, CPOX, ALAD, ALAS1, PPOX, UROD, FECH, AVP, ALAS2, CFAP20, HPX, INTS8, CAT, SOD2, TDO2, FTH1, NOL9, FTL, KIR2DL3, VPS11, FAH, KIR2DL1, TMPRSS13, ATP6AP1,
ASMT, GNRH1, INSC, SERPINA7, PRRC2A, DPAGT1, CS, NGB, NFE2, EMP1, APOC2, CPN1, PC, CA8
